TG(14:1(9Z)/14:1(9Z)/20:2n6)
Homo sapiens, Harmonizome dataset HMDB Metabolites of Enzymes

Link: http://www.hmdb.ca/metabolites/HMDB47895
Set type: metabolite
Association: protein-metabolite associations by manual literature curation
Measurement: association by literature curation

Genes (34):
CD36, APOA1, CETP, MOGAT1, CPT1B, PNLIPRP1, MOGAT3, APOA5, PNPLA4, P4HB, PNPLA3, CPT1A, MTTP, LIPC, MOGAT2, CPT2, LIPG, PNLIP, SLC27A1, CES1, APOB, PLB1, APOC3, DGAT2, APOE,
PNLIPRP2, MGLL, LIPE, LPL, CEL, DGAT1, LIPA, APOA4, LIPF
